# Hyperglycemia

Organism: Homo sapiens
Source: Harmonizome dataset DISEASES Text-mining Gene-Disease Association Evidence Scores 2025
Set type: disease
Association: gene-disease associations from automated text-mining of biomedical literature
Measurement: association by text-mining

Genes (3201):
INS GCG LEP SLC2A4 INSR ADIPOQ IL6 IRS1 AKT1 PPARG DPP4 SLC2A2 IL1B ALB SLC5A2 GLP1R TNF MGAM SI IGF1 GCK PPARGC1A PPARA REN AGT
AMY2A G6PC2 MTOR LEPR CRP SIRT1 SREBF1 AKR1B1 G6PC3 TGFB1 CCL2 FOXO1 IRS2 UCP1 GPT NOS3 PIK3CA PIK3CG PIK3CB PIK3CD GIP ACE ACTB RETN AMY2B
POMC AMY1B GHRL RETNLB SLC5A1 TLR4 IAPP IL10 SST FGF21 GPX3 GPX5 GPX7 GPX6 GPX2 GPX8 CASP3 GAPDH SERPINE1 LPL CD36 APOE ICAM1 SCARB1 HMOX1
VCAM1 PXDN PXDNL APOB IFNG SCARB2 MLXIPL NEUROG3 PIK3C3 HIF1A EDN1 NPY NOX4 UCP2 TXNIP PCK2 AGRP JUN SLC2A1 KCNJ11 SLC30A8 NKX6-1 IL1A LIPE PPY
NFE2L2 NFKB1 PCK1 PDX1 GSK3B GCGR BCL2 ABCC8 IL18 PYY PTPN1 IGF1R LDLR STAT3 CD4 PPARD NR1H4 MAPK3 AGER CYBB STAP2 CYCS CXCL8 NKX6-2 RPS6KB1
FN1 FABP4 ACE2 MMP9 PNPLA2 CREB1 NEUROD1 TBC1D4 HMGCR CASP1 SLC30A10 NLRP3 XDH SIRT3 NAMPT PRKACA PRKACG FASN PRKACB TP53 HNF1A CD8A BGLAP IL4 HSPA5
ADIPOR1 PTGS2 SLC2A3 ADIPOR2 BDNF AKT2 BAX PYGL TXN IKBKB ERN1 SORD APOA1 MC4R PNLIP SELE TCF7L2 MAPK8 NPHS1 IGF2 KEAP1 SCD CCN2 GSR PYGB
ATF6 XBP1 DNAH8 IL17A PAX4 SOD2 PTPRN FOXO3 IDE CPT1A FFAR1 PYGM IL2 CRTC2 H6PD PECAM1 CTNNB1 GPBAR1 PDK4 ABCA1 UCP3 TLR2 SOCS3 NR3C1 GPT2
GIPR PLIN1 SREBF2 ACOX1 PRL PKM AGTR1 STK11 PTEN ESR1 CCK ACACA PRKCB SHBG MFN2 NFKBIA TFAM GAD2 FFAR2 OCLN CYP7A1 ADRB3 NOX1 FNDC5 NCF1
TJP1 DNM1L IGFBP1 G6PD EGF NPPA ITGAM HMGB1 FGF2 OGA MAFA GFPT2 DDIT3 CSH1 MYH14 SRC CD68 BECN1 EIF2AK3 HNF4A RBP4 NGF EPO PRDM16 CSH2
PC CRH MTNR1B PTPRC XPR1 PLG IGFBP3 FOS GFPT1 LCN2 CIDEA APOC3 MMP2 FOXP3 ITGAX KDR SMAD3 NQO1 F3 MYD88 DGAT2 APP VWF PTH FGF7
PLAT CALM3 JAK2 SELP HBA1 DGAT1 DUOX1 SMAD2 ACLY NR3C2 IL13 PPARGC1B RPTOR CDH5 HBA2 SIRT6 LOX CALML6 CCL5 CYBA CALML4 CALML3 CALML5 KNG1 CEBPA
CKM MPO CCR2 FGF10 SPP1 NOS1 FIS1 RUNX2 NR1D1 SLC2A5 CAV1 ANGPTL4 FGF4 FFAR3 CKB CASP9 EGFR PRKCA ATG7 FOXA2 NPHS2 MRC1 CYP3A4 CKMT2 ATF4
CKMT1B RHOA FGF18 FGF9 APLN FGF16 FGF6 TNFSF11 FFAR4 FGF22 FGF17 FGF5 PER2 FGF20 MYC AVP CRY1 HSD11B1 ARG1 RARRES2 FGF3 MAP3K5 RICTOR FGF8 HDAC9
H3-5 DUOX2 H3-4 H3C13 SOD1 H3C12 NPPB CETP CDKAL1 CXCL10 ULK1 CPT1B TIMP1 AHSG ANGPTL8 H3-3B HSD11B2 GCKR MSTN CST3 PON1 NKX2-2 LIPC NOS2 GOT2
HCRT CCND1 ABCG1 KLB ELN ANXA5 PCSK9 TSC2 UCN3 KL OLR1 MFN1 CXCL12 CSF2 HAVCR1 NR0B2 CAMKK2 CLOCK PINK1 RPS6KB2 FTO PARP1 TRPV1 CS ATG5
HSPA4 PRKCZ HSP90AA1 LGALS3 CCL3 EIF2AK2 TNFRSF11B WFS1 RAPGEF4 CFD DIO2 HAO1 ACOX3 GHSR HSP90AB1 TEK PNPLA3 STAT1 PAX6 KHK CD34 CARTPT BCL2L1 CPT1C HGF
DNMT1 KCNA3 ITLN1 GYS2 NNT SGK1 CYP19A1 SLC2A12 TAC1 SETD7 MTTP SIRT2 HNF1B GHR CASP8 ESR2 VDAC1 PFKFB3 RYR2 PLIN2 GPR119 MAFB GLB1 NRF1 EIF4EBP1
DNTT CXCL1 ACHE COL1A1 LDHA ANGPT2 AHR IL5 ANGPT1 ERBB2 PPIG CYP2E1 CDKN2A OGT EP300 NCF2 PFKM CRY2 MAP1LC3B CSF3 FAP F2 COX4I1 GLO1 PCSK1
HP GJA1 FLT1 FBXO32 NR1I2 SLC5A11 CLDN5 CD44 GLIS3 CD40 ACACB HK2 CPT2 LPIN1 SLC2A8 TH CXCR4 ADRB2 PTF1A GAST GHRH CD86 FABP1 RHEB THBS1
NR1H3 GPRC6A AIF1 SOST TAS1R3 SERPINA12 CDH1 IFNA1 SCT ATM IL22 SLC27A1 OXT CD274 ATP12A IGFBP2 CD40LG NOX5 ACADM MFF ATP4A TRH FOXO4 ENG HPRT1
SIRT4 TAS1R2 ISL1 CTLA4 SLC9A3 PCNA GSK3A FGF1 KCNQ1 GSDMD PGF SQSTM1 SIRT7 BACE1 VIP FGF23 HMGCS2 CHGA CIDEC TBC1D1 HHEX EGR1 BNIP3 TNFRSF1A KLF15
NTRK1 SHC1 GCLC HDAC3 NFE2 TRAF6 GNRH1 RELA CEBPB GH1 CDKN1A GFAP RFX6 THY1 ACSL1 PCSK2 TNFRSF10A GPX4 APPL1 FGF19 B2M KAT2B CNR1 CD80 NIT1
FCGR3B ESRRA CX3CL1 GATA4 CCL4 TTR IL33 GDF15 RAPGEF3 DDOST FCGR3A ARG2 ACADL EPAS1 TFEB KLF4 BMP7 CISH MAOA SP1 SYNPO BCHE PRKG1 S100B EIF2S1
BMP2 MC3R ELOVL6 ROCK1 LPA AR HDAC1 MMP3 BCL2L11 CX3CR1 SIRT5 IL1R1 CPE TNFRSF25 HSPB3 KIT SOX9 ATF3 FASLG ARNT SMAD7 RPS6 SSTR5 CYP8B1 TBP
CTH STAT5B AKT1S1 CLDN1 ITPR1 LRP2 HDAC4 CAPN10 PTPRN2 MAPK14 PRKAB1 STAT5A TIMP2 ENHO INSM2 DNAJC3 IL7 IFNB1 TNNI3 FGF13 SUCNR1 MYF5 ANGPTL3 PPIA GDNF
GAL CDK4 PDGFRB EPHX2 CSF1 ARRB2 VLDLR CD163 KISS1 ITPR3 HCAR2 MMP1 ADAM17 MT1E MMEL1 APOC2 CHUK FBP1 CMKLR1 SLC27A4 TMPRSS2 KLF11 CLDN7 CDK5 SOD3
TKT KAT2A SYP CNTF TRPC6 TRIM63 THBD ACO2 GK GYS1 BMP4 DICER1 MAF MYH6 ITGB1 GRB10 ELOVL3 ADM TRIB3 CFTR FKBP1A MAPK1 GJD2 MLYCD PIK3R1
MLST8 TXN2 KLF2 SELENOP PPP1R3A DLK1 PLEK APOA5 TKTL2 DNMT3A C3 AKT3 PDPK1 EIF4E HAMP CDC42 FURIN MAOB ATG12 MAPT NT5E SNCA PLEK2 SOCS1 MAP1A
LCAT IRAK1 CBS PRKAA1 PDE3B NTRK2 NPC1L1 PDK2 TKTL1 GNAQ CYP2C9 CD19 PRKN IL15 SESN2 PMCH MCU TLR9 CCR5 FGFR1 ABCG5 NCOR1 POTEF IDO1 CP
DRD2 HMGCS1 CD9 GH2 STAT6 FOXO6 MGLL AOC3 SPTLC2 DDAH2 TFRC DDAH1 MME GLRX CYP17A1 NES NRG4 APOA2 SLC16A1 MB MYOD1 NKRF REL GK2 ONECUT1
NUCB2 CERS6 HSPA1B GRB2 SPTLC1 SMAD4 DDIT4 ELANE VEGFB RXRA CACNA1C MIF NR5A1 TGFB2 PPIF INSIG1 VAMP2 CD63 SSTR2 FABP3 ACP5 NOTCH1 ACO1 KRAS RYR1
DEPTOR CYP1A2 DUSP1 H2BC21 FOXM1 TGFA SPTLC3 HSP90B1 CCND2 SFRP5 ADCY5 NR4A1 MAP2K1 CDKN1B SLC25A19 IGF2BP2 BTC IRF3 GPAM SNAI1 TM6SF2 SELL HSPB1 CANX HBEGF
ARRB1 SLC27A2 UCHL1 IL1RN PER3 LRP1 GPER1 CCL11 SLC9A1 ABHD5 PIK3C2A LTF RHO TLR3 SERPINA1 FUNDC1 TRPM5 TPH1 PSEN1 PRKCE PDE5A GCLM SDHB ATP2A2 JAK1
SLCO6A1 ATP6AP2 OPA1 RBM8A IDH2 CREB3L3 IGF2R BSCL2 PIK3R2 POU5F1 CD28 MMP13 CEL EDNRA SDHC CDK2 SYTL4 NLRP1 SP7 NR1I3 CTRB1 CADM1 MAPK9 PDGFB PTGS1
APOM GC HAGH CTSB APLNR MGAM2 INSIG2 MAPKAP1 GLUL SPHK1 ADCYAP1 LGALS4 CRYZ PTS TGFBR1 COX7A1 PKLR DNMT3B IL3 AASDH PDCD1 FST CTSS HTR2A PLIN5
ADRB1 CDH17 NTS NFATC1 XCR1 TMEM26 CREBBP CEBPD HDAC2 HTR2C IL6R CCNL2 MTPN PRKAA2 F7 AQP7 AMH HSPB2 RASA1 HK1 TRPA1 NCF4 COL1A2 DENR FABP5
ESRRG RBFOX3 AGPAT2 MAPK7 MAPK12 BNIP3L CLU NPAS2 FGFR4 ASPG MAPK13 RPLP0 CAMK4 PGK1 TLR5 PTPN11 CD38 HMOX2 PTPN2 EZH2 ITGB2 TOMM20 FAM3A MYOG IL2RA
PRDX3 MTHFR BDH1 ENO2 CYP7B1 ALOX15 WT1 CCKAR SERPINA6 TPO CYP27A1 PYCARD OMA1 MAPK11 ALDH2 CRAT CAPN1 TET2 GATA6 ABCG8 TREM2 RIPK1 RIPK3 EDNRB CASR
KCNJ8 MLXIP CAV3 TNNT2 ELAVL1 TRPV4 KDM1A PDGFRA MMP8 ILK CTRB2 PRKCD RPS6KA1 LBP PARK7 VEGFC IDO2 GRK2 PDK1 MAP1S AWAT1 SH2B1 CTRL REG3G TG
SLC16A3 IDH1 HTR1A FMO3 CYP2D6 MLKL SLC16A4 HADHB REG3A ACSL4 SIM1 PI3 PRKD1 IGFBP7 DLG4 CXCL9 MLN MDM2 AIM2 MOGAT1 ERO1A AQP2 SLC10A2 ABCB11 PFKFB2
LTA LIF MAP1B MGP HSPA9 BCL2A1 ALPL COL3A1 SLC60A2 P2RY12 BMP8B PLTP CALR SERPINC1 ENPP1 EGLN1 WNT5A FAM3B RAC1 SLC5A4 BLVRA CSF1R HSPG2 ALDH1A3 TXNRD2
ORM1 CAMK2G LMNB1 CYP2C8 ELOVL5 SCAP ACSS2 CD81 NOD2 GABARAPL1 PGR RELB DKK1 TREH EIF2AK4 HSPD1 TIMP3 WNT3A A2M HSPA8 SNAP25 S100A12 TGFB3 RAG1 STAR
TAGLN ALPI NTF3 PFKL IGFBP5 CCL20 CXCL2 APOA4 ITGA2B STC1 PRLR HMCES CDH2 CYP1A1 CYP11A1 NFAT5 HTR2B TSG101 NDUFB8 SERPINA7 SLC27A5 KDM6B SPHK2 ERO1B ORM2
MET SLC22A1 SLC2A9 GLP2R STX1A SPARC GUSB ABL1 PFKFB1 ADRA2A PROM1 APAF1 PLAU MNX1 MEF2C FCGR1A SOX2 RABIF TGM2 CXCR3 UQCRC2 MCL1 VCL HSD3B1 PTX3
TXNRD1 MMP7 ATG13 FYN MIEF2 PTGIS CHAT SERPINF1 NANOG S1PR2 CERS2 NLRC4 GLS2 TGFBR2 MBOAT4 BRAF EHHADH NOX3 SSTR1 CUL3 SHH AGTR2 RMC1 ADAM10 CXCL5
CNDP1 CYP11B2 TYR LRP5 COL18A1 HIF3A ALDH7A1 NR5A2 LRP6 MEF2A BIRC5 IFNA2 S100A4 E2F1 CCR7 ACADVL SDC1 PLA2G7 CYP2C19 IRS4 SAG PTK2 FADS2 VTN IL9
ENO1 CDH13 PRF1 STX4 OGG1 DROSHA DCN STUB1 SLN NRP1 LAMP2 SDHA ECHS1 MEN1 PLAGL1 ABCG2 TBK1 LIPG CTSD CMA1 COX4I2 GABARAPL2 CTSL ALMS1 CD59
FCGR2B GLS FKBP5 GRP STIM1 GCH1 PTPN22 TBX21 HADH SLC5A3 HYOU1 ADGRE1 MIOX ZNF423 ACAA2 MMUT CAVIN1 WNT1 OXCT1 FABP2 TCHP JAG1 HDAC6 LAMP1 SRF
SYN1 LMNA AGO2 CACNA1D CAMP KITLG CDK1 NFATC3 ERVW-1 FN3K HLA-DQA1 CRHR2 TLR7 IL7R CGAS LY96 TOR1A ATG3 TLCD3B IKBKG F2R SOX17 GATA3 PAPPA DLL4
TRIM72 GZMB SLC18A2 SMPD1 PIR ALDOB HKDC1 UGT1A4 SIK2 KRT18 MMP14 CYP27B1 BCAT2 CXCR2 HLA-DRB1 OXTR PGD HTT H4C6 FADS1 CD69 XIAP ATG14 CCNA2 KLF5
TTN SYK H2AC18 ALOX5 H4C7 H2AC20 RAC2 UGT1A6 GDF1 TRPC3 SLC12A1 ADA RB1CC1 ACAN YY1 HMGA1 UGT1A1 FAAH KCNH2 MMP12 SLC30A7 NRIP1 IFNA17 SCGB1D4 CSN3
TAS1R1 ACSL5 ACAT1 TPI1 NCAM1 SLC19A2 ATG16L1 ERBB4 SLC5A9 PTGER3 HADHA KLF14 TNFRSF1B HPGDS RGN MANF SLC15A1 NPR1 PRR5 GRIN2B ENTPD1 ROCK2 RET YAP1 COL4A1
C1QTNF3 GGT1 MAP1LC3A KISS1R EDN3 UGT1A8 TBL1X ABCB1 ANXA1 NOD1 NPY2R ENTPD2 PAX3 SELENOS NFIL3 UGT1A10 CD2AP GFRAL IFNA13 PFKFB4 CERS1 USF1 IFNA4 CFAP126 ZEB1
IFNA6 BRCA1 SAA1 GAA UGT1A7 IFNA21 HDAC5 SLC2A14 NAPEPLD BTK IFNA7 IFNA5 FAS IFNA16 KLK3 SLC25A20 IFNA14 IFNA10 IFNA8 CLDN2 LTB4R CYP2B6 TERT CAPN2 BSG
MAP3K7 SOCS2 ALPP PRKAB2 BLK FCGR2A JAZF1 ACSS1 DGKB PEMT MYOCD RAB27A BCKDHA FBN1 FOXA1 BDKRB2 CTSG PRSS1 ASAH1 LHCGR APOC1 PODXL RBL2 TAT CREM
CCL28 CMC2 GPI ATF6B TET3 PDE4A TRPC1 LCK IRF1 PADI4 MEST SUV39H1 ERVFRD-1 WNT10B BHMT PRDX1 UNC13B MIEF1 PDYN CISD1 DPP8 SYT7 AZGP1 INPPL1 SLC22A12
MBP TCF4 FLT4 GAD1 DEGS1 TLR1 LAP3 BGN PF4 TMC6 CTSK METRNL EEF2 CD55 HRAS SLC6A3 CASP7 ACSL3 SLC1A3 NDUFA9 ERBB3 ALDH18A1 CUBN MECP2 ADORA1
CELA3B HSPB6 FH SCLY PRMT1 GPR55 PIK3R5 SESN3 TNFSF10 SLC12A3 TET1 ANK1 CA2 PHLPP1 TYK2 RAF1 CCNB1 SLC47A1 TNFRSF10B GALP LIN28A PTGDS YIPF1 NOTCH2 PPP1R3C
MPST SAA2 FGB PRKD3 MBOAT7 NGFR DGKD CD47 CDK6 ADORA2A SLC6A4 TNFSF13B PRKD2 MC5R SERPINF2 CDC123 ERV3-1 PPP1R3B HAS2 SCN10A NNAT ARX NFKB2 CD276 ACOT2
SRXN1 CELA1 GJA5 AMBP ACTA2 PLA2G2A FXN AFP TSPO ANGPTL6 TSHR TJP2 GPIHBP1 MDH2 CALCR VEGFD IL11 PRKDC CLEC7A ANXA8 UGT1A9 HRH1 IRF5 ATF5 METRN
NOG PIK3R4 SP6 C1QTNF9 DHFR PRKAG3 KRT19 PPM1K DUSP9 AXIN1 RCAN1 C2CD4B EGLN3 MC2R TRPM7 PTGER4 PAX7 SLC35A2 ACVR2B AQP1 GDF11 SQLE GPD2 NMNAT1 KCNB1
ALK ACTA1 CARM1 BCR TSC22D3 SMPD2 AXL AMPD3 TFPI WNT4 OPTN TUG1 CDKN2B SLC37A4 EPOR FDFT1 IFIH1 ATG4B CCL7 F11R CD300C SUMO1 ATP5F1A COMT SLC5A10
AMPD1 ADK DNAJB9 TNFRSF9 POSTN THRSP YWHAZ KLF9 TIGAR NPR3 ALPG PLA2G1B PRDX6 GAP43 ATF2 MSX2 CPA1 INS-IGF2 SORT1 SLC22A8 PPIB CBL IMMT ESM1 ETS1
SESN1 NR1H2 PHB2 SLC22A2 GSTM1 CLEC10A PHGDH GSTP1 CFL1 OSM GGTLC3 UGT2B4 NR1D2 CXCL16 FADD BECN2 DBH PDHA1 ANGPTL2 MTR TP53INP1 ANXA2 ARAP1 THRB DOCK7
PSMA7 GADD45GIP1 SLC39A7 IKBKE SPI1 RORA EIF5B RPL13A COX5B SLC7A11 RAB10 HMGCL NUBP2 ITGB3 PRDX2 EBF2 CDKN1C TAB1 NTN1 GLI1 KLKB1 NOXO1 SOAT1 PRTN3 GNAT3
GRB14 RBP1 PRKCQ SLC17A6 STRA6 TRPC5 LPCAT3 SEMA3A CYP3A5 DPP9 SLC40A1 MYL2 CXCL11 CHI3L1 PIWIL4 PPBP MBL2 SCN9A APOL1 TSC1 GPAT3 AOC2 SIRPA LRBA HLA-DQB1
CAB39 DGCR8 PLA2G4A PIWIL1 PSEN2 BDKRB1 PLIN3 KLF10 HCAR1 CCRL2 SERPINB1 SCD5 PIK3R3 IL17F AMPD2 P4HB SLC6A6 AQP3 BMPR2 LMNB2 SLC10A1 UGT2B7 SLC1A2 PSMD5 ODC1
SOS1 CFL2 BCKDK JUND COL6A1 RARA DFFA NEK7 STEAP4 NCOA1 SLC51A CD1D SELPLG IRF4 FSHR DYRK1A KDM3A ITGAL PDP1 CCL21 UGT1A3 SDHAF3 GHRHR LECT2 ITGAE
CCNA1 NNMT NRG1 ICOS PPP1R15A CD24 DNAJB1 NR4A3 KCNJ1 ZFP57 GOLPH3 PANX1 BAD EHMT2 EFNA5 HFE FGFR2 NR2C2 OPRM1 MSR1 KCNK16 ACSL6 ALDOA PRKAG1 C1QTNF12
IGFBP6 KDM6A H2AX MPC1 CXCR1 EGLN2 MYH7 ASAH2 LYVE1 FAM3D SLC29A4 PPP1R12A AACS FETUB MYH11 EDEM1 PTK2B NFATC4 SLC1A5 SLC39A14 RAB3A KCNJ2 MYH2 PDCD1LG2 NEFL
METTL3 LOC112694756 IER3IP1 MBTPS1 AVPR2 CYP11B1 CCND3 DIABLO RPL19 LRTOMT VNN1 RPL32 TNFSF12 SIK1 DES TRAF2 LIPA EPRS1 DHFR2 KLF6 SMAD6 TEF TAAR1 TRPM8 CREB3
SNAI2 BACE2 MAS1L GPR39 CYP2R1 MERTK ME1 ACOT1 SLC25A5 CTF1 MMP10 XPO5 ENPP2 P2RY2 KLK15 CRHR1 MCAT THPO HIPK2 PXN HMG20A CD74 CAMK1D CYP1B1 BBC3
SLC11A2 KCNA5 NEIL1 CDKN3 IRF7 PROX1 FAT1 MAP2K3 ALOX12 ITGA2 NOTCH3 JAK3 TIE1 DUSP12 C4A UTS2 GDF2 FBP2 CERS4 CITED2 CFLAR FBXW7 SLC3A2 IL4R ANPEP
ADCY3 FTH1 SIGMAR1 NLRP6 SLC16A7 CYP4A11 RHOQ ICA1 PDP2 B3GAT2 SLC27A3 CACNA1H PTGES FPR2 C3AR1 POLDIP3 MAP2K4 GPR84 RARS1 EGR2 CISD2 FABP6 UGT1A5 PLCG1 ELOVL2
SLC38A2 AIRE TNFAIP3 UMOD BRD4 TRPM2 MAP2K6 ATP2A1 PNMA3 NPPC SLC2A13 AGL SLC7A1 PTHLH ESAM GPR78 SSTR3 ORAI1 S1PR3 OPN4 SLC29A3 RBP3 SCN5A PYCR1 CCN1
SMPD3 C2CD4A GRN ACVR1C TRPM6 TDO2 RPH3AL VASP DIAPH1 CSNK1E MUC2 CCR1 DUSP6 TAAR2 UGT2B10 NFE2L1 LYN IP6K1 NPY1R PGK2 LALBA NTSR1 SLC7A5 CYP2J2 HCRTR1
FLT3 LIPF SOS2 SPRED1 HPX TRPM4 AREG TNFAIP6 CASP2 GAS6 CEACAM5 VIPR1 PRKAG2 VIM HSH2D KCNJ10 TRAF3 AANAT CLTRN PHLPP2 SLC12A2 NTF4 ADCY8 IL37 NOXA1
SLC2A6 UGT2B11 P2RX7 C5AR1 MAVS TREM1 VIPR2 GATA2 FKBP4 TCF7 DBI DBP CALCOCO2 IRX3 PLA2G10 CCL22 ICAM2 BTRC TLR6 GPR142 GADD45A UGT2A3 CXCL14 MAP4K4 NECTIN4
HK3 MTNR1A PIEZO1 PDIA3 TLR8 ADRA1D HSD17B13 ECE1 HMGA2 EIF4G1 UGT2A2 RAB5A APOD SKP2 CAST ATG101 FDPS MOGAT2 CLPS DHRS11 CALB1 BMP6 UGT2B28 ITGA1 MAPKAPK2
NMRK1 CLEC16A RAP2B PGAM5 PRDX4 SLC22A3 ARF3 RUNX1 PROCR RPS6KA2 BHLHE40 PDGFC NCOA5 PARL RPE65 LUM PTPRB MRAP2 MT2A SDC4 MUC1 UCN CYP51A1 UGCG TXNDC9
HNMT CAMK2A SLC51B CERK NMNAT2 PDIA4 UGT2B17 CYP2C18 AQP9 G0S2 IL17RA AMBRA1 FSTL3 APEX1 CES1 RARB LONP1 KCND2 SLC2A7 NOCT GSDMA ACTN4 VHL MCAM MBTPS2
RBPJ SLC25A10 CUL1 LOXL2 TAC3 AGRN GPR42 THBS2 ONECUT2 STXBP3 NEIL2 SERPINA3 CASP6 ZEB2 SPRY1 UGT2B15 MAP2K5 ZBTB16 PLPP3 IBSP PFKP TIMP4 NEDD4L IRAK4 SLC5A8
GLUD1 PPP3R1 HDAC11 SNAP23 CFH SERPINA4 NMU CYP26A1 GNA12 KCNN4 TRADD IGFBP4 NDUFS3 PRKCSH PRDX5 NCK1 DDC NDUFS4 MYH4 GNAS CERS5 STRADA RACK1 PMAIP1 ERP44
GRIA1 DOC2B LRRC8A NPY5R CCR6 GLRX2 PDCD4 UQCRC1 PDE4B SLC47A2 PLCB2 LRAT PENK RRAGA NFATC2 SLC22A5 SLC16A11 SOX6 AVPR1B CYP24A1 TARDBP FBXO8 NBR1 PDGFA TRPV2
CSNK2A2 P4HA1 SLC25A1 SFRP4 RPS6KA3 CD27 GP1BA SPINK1 HLA-A AQP5 ALDH1A1 BMI1 BCL6 GABPB1 EFNB2 CA1 PLIN4 PLCB1 TACR1 CTCF AKR1A1 HBB KMT2A RORC DRD1
AGPAT1 KLRK1 ASS1 SMARCA4 FGA ELMO1 HCFC1 RHAG TRIM32 PLA2G6 SKP1 NMNAT3 DNASE1 HAVCR2 CXCL13 WWP1 CHEK1 GATA1 ATP5F1B AKR1B10 SLIT3 PCSK5 CD3E COMMD3-BMI1 PACS2
C1QTNF7 PRXL2A SLCO1B1 GYG1 DCX MICU1 S100A8 SMURF2 P4HA2 TIRAP OXR1 FKBP1B DCD TNFRSF12A ENTPD3 LCT METTL14 MYL1 SLC6A2 ELAVL3 NPC1 DLL1 TFB2M OGDH FBXL3
FUS AHCY KCNH6 HSPE1 TRIB1 DLD OSBPL8 ITPR2 TWIST1 BAAT GPLD1 ERN2 SORBS1 SENP1 PHKA2 MYCL CDS1 PPP2CA QRFP NR2F2 GRIN2A SARM1 COX5A BMP8A NF1
COL4A3 IRF8 ITGA5 SMAD5 NLRP12 BRD2 UQCRFS1 ITGAV MPC2 DMD SLC8A1 TRPM3 SRY GTF2B ACADS FCGRT TFB1M PGAM1 SERPING1 NRAS RRAD PREP GALR2 AOX1 NCOR2
ADAMTS9 FOXC2 ATP7A SERPIND1 PPP4C ARF6 MYB EPHA1 GP6 NFKBIB EFS IL6ST CTRC ADAMTS5 SLC25A14 EZR CCL17 RNLS GABARAP CD209 NCR1 VDAC2 NOP53 GSTA2 FSTL1
DHCR24 TDG GPC4 KCNMA1 FOSB MATK SCN3A TMSB4X SNED1 SLC32A1 ACVR2A PF4V1 TRPV5 C1QTNF1 DVL1 TALDO1 LEF1 CCL19 SLC29A1 PRSS3 CD33 SH2B3 GSN EXOSC4 PAEP
TRPC4 CLDN3 MFSD2A EOMES SEL1L SLC39A6 RAB11A CLDN15 KMT5A KLF3 USF2 CASP4 ADAMTS4 NR4A2 NISCH UCN2 PDK3 MAP2 SYN2 DIO3 P2RX3 TSC22D4 USP8 VGF ZC3H12A
SPX SLC39A8 GSTM2 PDIA6 CYP4F2 XRCC6 SLC23A2 AP1S2 AVPR1A ITGA4 P2RY11 SLC27A6 CPB2 SLC6A19 BIRC2 CD200 GPC1 CTBP1 MAFG P2RY1 MCHR1 MARK2 SDF4 AFM ADAMTS3
F8 CYP39A1 PAH SORCS1 LYPLAL1 BMPR1A LDHC MSN QRFPR CREB3L4 TMBIM6 ADM2 SULT2A1 MAP2K7 SERPINH1 KLK1 SELENOT PCTP CRYAA DHCR7 NADK PSMB8 NCOA2 ARHGDIA RRAGC
PAK1 TKFC ENTPD8 AKTIP PIKFYVE UNC13A BCAT1 MED13 AKAP1 POU4F1 GPD1 MYRIP LGR5 ABCC2 CFB HES1 BCO1 GREM2 CRYGC GYG2 SLC25A6 MYH1 STAT4 KMT5C FOXA3
STK25 CHEK2 STAT2 THRA GNRHR PON2 NELFCD BST1 EIF4EBP2 BRCA2 GJA4 SIN3A TF TBXA2R TOMM40 ATP2A3 EIF2A SLC38A5 PTBP1 ITIH4 CCNE1 GBE1 CLDN4 KCND3 GNMT
CTBP2 CD83 IRX6 EIF4B ARSL SLC6A13 HDAC8 CHGB SCO2 TLE3 S1PR1 GSTA1 ACAA1 MGAT1 GREM1 SIX2 SYT4 RAB8A COL2A1 PRLH RBX1 SLC3A1 NCOA3 SLCO1A2 FLNA
PRSS58 PLD6 MED1 SLC25A44 SLC2A4RG RRAGB TNFRSF18 KCNN3 WNK4 SIK3 TBX5 BLOC1S1 POLDIP2 CACNA1E FPR1 OSTN PFN1 ASNS P2RY6 CCN3 DAGLA HLA-G ULK2 FRZB EBF1
CLPP FZD4 CROT TSPAN8 VAV2 TRDMT1 IHH CD5 SLC38A3 CUTC KCNE1 ACOD1 SLC18A3 EHMT1 GSTA4 GNB3 STK24 CYB5B SLC8B1 RUBCN SMARCD3 EEF2K LGALS12 CCL8 RIPK2
CXCR5 RORB FGFR3 SIGLEC1 SLC30A5 IDH3A H1-0 AOC1 CRYGS SCGN PRCP UBE2I APCS RBP2 GALR1 LGALS9 SUMO2 PDE4D DENND1A PHOSPHO1 MAP3K1 VCP GPR35 GPAT4 LPAR1
ABCC4 OAT CYB5A PPID PRKAR1A ADRA1A LYPLA1 UVRAG ID2 TXNRD3 TIMM44 ALCAM CCL1 HRK CACNA1S PPP1R14A MFGE8 PNMT GATM FGL1 CDX2 NDN TCF3 MEF2D CCN4
ADCY10 IDI1 TIAM1 CCR3 IL16 MYL12B XPO1 SULT1E1 REST KAT5 PPP1CA GDF3 INPP4B DACT1 FBL ADCY6 NID2 HLA-DQA2 ACVR1 FITM2 YME1L1 IFNAR1 PTCH1 AXIN2 SGK3
PDE7B BCKDHB FXYD2 SLC38A4 SUMO4 PRKCG TBX1 MLNR FMOD STX17 PLPP2 CLEC4F NDUFB6 PPP1CC FKBP8 PRKAR2B P2RX4 LAG3 RDH10 SMURF1 ID1 GJC1 C4B CA3 PGAM2
ACAT2 RAMP2 MYLIP DKK2 NEDD4 SFRP1 TP53BP1 PSENEN PASK PNPLA8 MRTFA ABCB4 SLC13A5 PDE3A JAG2 COL6A3 CDK9 IARS1 EPCAM TGFBR3 ARAF SLC38A9 NUPR1 TSLP RGS16
RALA TNFRSF4 CA4 SUCLG2 GCNT2 MAT1A SDHD SP3 TRAT1 DNMT3L CACNA1G PCSK1N SLC17A7 HNRNPA1 CYP2A6 MYF6 DEFB1 RAG2 CAV2 LGALS1 ARRDC4 SLC25A11 PARP2 PPAN-P2RY11 POLG
ADORA2B CTSC RARG RAP1B S100A6 CYC1 PLSCR3 TGFBI PRMT5 MC1R ADORA3 ACOX2 SLC16A2 PGP SYT1 SYN3 HIPK3 PLK1 IL1R2 CH25H SLC2A11 SIX3 LIN28B TIMD4 TYRO3
SOCS7 EDN2 ART1 COMP SRI AKAP5 VCAN CCAR2 SELENOM PPP3CA GGPS1 HERPUD1 SELENOK UBC C1S PLVAP PGC ECH1 TLN1 SH2B2 P2RY13 HSPA1A DUSP28 MARCHF5 TRMT10A
EFNA3 DUSP10 EEF1A1 TRIM25 ATG10 PDE6B RRAGD RTL10 GFER CALCRL BAMBI PPP1R15B RIC8B SCIN GPSM2 YBX1 PRSS2 RAB4A ACOT7 LRP8 CRYAB OGN MGAT4A BCL2L2 PRNP
CDC25A AKR1C3 MOG EIF2AK1 OBP2A UNC5B S100A9 GPR27 YWHAQ SHMT1 ATP5PO AGXT2 SLC22A17 GADD45G SSTR4 LOC102723407 ROBO4 RLBP1 ACKR2 TJP3 SLIT2 EMCN FLOT1 HPSE SLC7A2
SLC30A3 PLCG2 ENDOG TNMD STXBP1 HJV CBR1 SNAP47 MYO5A EPHX1 DEFB4A THADA ADRA1B IL18R1 LCLAT1 WNT11 ACER2 IL33R APOH INPP5D NKX2-5 MSRB2 NID1 KLRG1 ID3
BHLHE41 IGFALS SETD1A RASD1 LRRK2 MAP3K11 DNM1 ZMPSTE24 TNFRSF11A IPMK CARD9 JPH2 CHIT1 RBFOX1 CSN2 SLC19A3 TUBB ALAS1 GRIP1 MGMT RDH5 CYP4F3 CD52 SLC25A27 CACNA1A
SLC25A3 STK39 ECE2 ETS2 CHIA TYRP1 HRH2 SLC4A4 MAPK6 RAP1A PCYT1A SHMT2 TRPV6 TSHB HNRNPA2B1 LATS1 FABP7 NCOA4 MSRA ZFP36 TLN2 PTGER1 KSR2 DPP7 CHKA
MED20 PICK1 LRRC8B TNFSF8 BIN1 WNT5B CD22 CXCR6 IRAK3 BCO2 UBE2E2 PLA2G5 RHOT1 IVD PKNOX1 RPS18 SEC61A1 HLA-B SIAH1 SLC6A11 TUB PPP1R1A ABCC3 VASH1 AURKA
B3GALNT1 CSK MTFP1 DUSP8 RGS4 P2RX1 PLAUR USP2 PHC3 ZFP69 AK2 CCL13 DUSP26 LSS AMFR RAMP1 PRDM1 DPYSL2 WNK1 IREB2 CERT1 LIAS CCL24 IL10RA AGFG1
CRK ZPR1 VAV1 CCL18 NEGR1 GPR18 PIK3C2B SRR PEG3 CASP5 ALAD LRG1 NTRK3 MUL1 ETFDH INSM1 MCOLN1 HTR1B HSD17B1 PTGIR GPR19 GP2 F10 MAFK SLC23A1
TNFRSF13C ADAMTS13 FOSL1 CD46 LMF1 PPP1CB HTR3A MAN2C1 ITGAD FAM3C SLC29A2 BAIAP2 ZIC1 FGR SAT1 SLC12A5 MRPS7 IL19 BMP1 SRSF1 TFE3 PIM2 LPIN2 SMAD9 FOXP2
CARNS1 PM20D1 SLC22A4 EFNA1 LIFR HEY1 CYP21A2 AURKB GYPB NDUFS1 TFAP2A MAFF SMPDL3B IQGAP1 MTHFD1 RAMP3 SEMA6A TACSTD2 ASIC3 EPHA2 MST1 FEV GPR75 PTPRD COX6A2
PVALB LOC102723996 KCNIP2 GAS1 RB1 TNFRSF8 HSD3B2 FRMD3 SLC38A1 CORIN ALDH3A2 MARCKS MAPK8IP1 PEPD SELENOF FTL PDHB DHODH ENO3 STARD10 USP30 CEPT1 FSHB GALNT2 ALDH1A2
PPRC1 DLAT SEMA3E LGALS9C CAMK2B IL2RB CYB5R4 HDAC7 ESRRB SDF2L1 ZAP70 SOCS6 NMB VAMP3 DNM2 COL4A2 LGALS9B LGALS3BP GJB1 UGP2 DUSP4 KIRREL1 WNT2 SKIL HTR1D
DAPK1 PIK3C2G NUAK2 TIPARP RDX CCN5 HNRNPU CLCN3 ENPEP FUT2 KLK2 KRT8 ACVR1B RASAL1 WNT3 ISM1 C1QL3 GNPDA2 GPNMB ZFAND3 TBC1D7 NPFFR1 DHPS VAMP8 SYVN1
FERMT2 LPXN PSAT1 EPHB2 ETV5 UTRN IRX1 HPGD SAA4 CDKN2C RGS1 GADD45B FUT4 ADH5 WNT7A GYPA CIDEB SLCO2A1 TFR2 GOT1 DUSP5 ASL GABPA PML TTI1
AK1 ABCC1 MX1 BACH2 DEGS2 DKK4 ADGRF5 HIC1 WRN TWIST2 HIF1AN DAGLB KLF7 KRT76 SHPK WIPI1 MSMO1 COXFA4 TMEM18 PPM1A RGS5 NCOA6 KCNK3 BRS3 TNFSF14
SLC6A8 TOMM70 TRAK1 ACSM3 TRAF3IP2 HPR ADRA2B NPFFR2 PCYT2 PTGDR REG1A F9 GSDME MPC1L DGKA GGCX INSRR CELA2A OXA1L HLA-E PGM1 DNAJC1 SCG5 MVD EIF4A1
AKR1D1 MIP REG1B NOTCH4 PRDM2 DAO RUNX3 ATP5PF RHOB SECISBP2 QPRT CPS1 OTC ZBED3 RAD51B PEG10 CYP46A1 PLXND1 SLC34A1 PAX2 ERFE APELA LRPAP1 NGDN ATP1A4
MYBPC3 APC RREB1 RPIA ALPK2 MITF CDH3 ADD1 ATP5IF1 ACOT13 IL31 MUC5AC GTPBP4 PPM1B PDPN WNT7B MAP3K13 STAB1 MYCN HTRA2 MYH9 PAPPA2 GZMA SLC25A4 SPTA1
FBN3 JARID2 CLEC4E SCTR ATP1A1 LEAP2 B3GAT1 SLC6A12 EEA1 HCAR3 TRIM28 TRIM21 NAPRT ZDHHC7 RFX3 CEACAM8 IL32 NPR2 ANG C1R ATP1B1 DDB1 LTA4H HSPB8 CACNA1B
PDIA2 KIF5B IL24 MAP3K12 CERS3 POU3F4 NAGA HDC HAAO LNPEP SCNN1A FHL2 CSAD NDUFS8 TAB2 TUBB2A CCKBR RECK AS3MT NDUFA13 CXCL3 MASP2 PKD1 PIAS4 ATP1A3
BID
